microRNA set: MHC class I receptor activity (GO:0032393)
Species: Mus musculus
Database: miEAA, GO Annotations indirect mature

microRNAs (4):
- mmu-miR-155-5p
- mmu-miR-365-3p
- mmu-miR-511-5p
- mmu-miR-532-5p
